# danger

Organism: Homo sapiens
Source: Harmonizome dataset GeneRIF Biological Term Annotations
Set type: biological term
Association: gene-biological term associations from literature-supported statements describing functions of genes
Measurement: association by literature curation

Genes (21):
TLR4, CXCL16, IL6, SARM1, HSPA4, TLR3, S100A9, CD1D, LGALS8, ITPRIP, HMGB1, CXCR6, VIPR1, MICA, CXCL8, STAB2, IL1B, TXN, TNF, S100A8, NLRP3
